Adult Brain Neoplasm
Homo sapiens, Harmonizome dataset DisGeNET Gene-Disease Associations

Link: https://www.disgenet.org/browser/0/1/0/C0220624
Set type: disease
Association: gene-disease associations curated from genetic association studies
Measurement: genetic association by data aggregation from genome-wide association and other genetic association studies

Genes (15):
- CD24 (CD24 molecule)
- CELSR2 (cadherin EGF LAG seven-pass G-type receptor 2)
- CELSR3 (cadherin EGF LAG seven-pass G-type receptor 3)
- CYP2E1 (cytochrome P450 family 2 subfamily E member 1)
- DNER (delta/notch like EGF repeat containing)
- FLT1 (fms related receptor tyrosine kinase 1)
- GSTM1 (glutathione S-transferase mu 1)
- GSTM3 (glutathione S-transferase mu 3)
- GSTP1 (glutathione S-transferase pi 1)
- NAT2 (N-acetyltransferase 2)
- NRAS (NRAS proto-oncogene, GTPase)
- PID1 (phosphotyrosine interaction domain containing 1)
- PRICKLE2 (prickle planar cell polarity protein 2)
- SEMA6C (semaphorin 6C)
- WNT5A (Wnt family member 5A)
